# TG(20:3n6/18:1(9Z)/18:4(6Z,9Z,12Z,15Z))

Organism: Homo sapiens
Source: Harmonizome dataset HMDB Metabolites of Enzymes
Set type: metabolite
Association: protein-metabolite associations by manual literature curation
Measurement: association by literature curation

Genes (34):
PNPLA3, DGAT2, MTTP, LIPA, LPL, PLB1, DGAT1, APOB, APOE, LIPC, MOGAT2, LIPE, CEL, CES1, MOGAT1, PNLIP, APOA4, CPT1A, APOC3, PNLIPRP1, CD36, LIPF, CETP, CPT2, APOA1,
P4HB, PNPLA4, CPT1B, PNLIPRP2, APOA5, MOGAT3, SLC27A1, LIPG, MGLL

Link: http://www.hmdb.ca/metabolites/HMDB53779
